# PKN1/Pkn1

Organism: Mus musculus
Source: PTMsigDB
Category: kinase substrate sites curated by PhosphoSitePlus

Substrates and sites (3):
- Cryab (crystallin, alpha B): S45; S59
- Rph3a (rabphilin 3A): S271; S234
- Traf1 (TNF receptor-associated factor 1): S139
